cAMP catabolic process
Candida parapsilosis CDC317, Gene Ontology annotations

The chemical reactions and pathways resulting in the breakdown of the nucleotide cAMP (cyclic AMP, adenosine 3',5'-cyclophosphate).

Identifier: GO:0006198
Synonyms: 3',5' cAMP catabolic process; 3',5' cAMP catabolism; 3',5'-cAMP catabolic process; 3',5'-cAMP catabolism; adenosine 3',5'-cyclophosphate catabolic process; adenosine 3',5'-cyclophosphate catabolism
Parent terms: is a purine ribonucleotide catabolic process; is a cyclic nucleotide catabolic process; is a cAMP metabolic process
Aspect: biological process
Evidence codes: IEA electronic annotation

Genes annotated directly (1):
- PDE1 (3',5'-cyclic-nucleotide phosphodiesterase PDE1): acts upstream of or within, IEA
